Organism: Homo sapiens
Source: Harmonizome dataset CTD Gene-Disease Associations
Set type: disease
Association: gene-disease associations by manual literature curation
Measurement: association by literature curation

Genes (7):
- ITGA2B (integrin subunit alpha 2b)
- ITGB3 (integrin subunit beta 3)
- SERPIND1 (serpin family D member 1)
- PRL (prolactin)
- PLG (plasminogen)
- MEP1B (meprin A subunit beta)
- SLCO4C1 (solute carrier organic anion transporter family member 4C1)

Set: Carotid Artery Thrombosis
Link: http://ctdbase.org/detail.go?type=disease&acc=MESH:D002341
